Disease: Raynaud disease
Species: Danio rerio
Database: Alliance of Genome Resources disease annotations
Description: A peripheral vascular disease that is characterized by bilateral Raynaud phenomenon, the abrupt onset of digital paleness or cyanosis in response to cold exposure or stress.
Identifier: DOID:10300
Synonyms: hereditary cold fingers; Raynaud's disease; Raynaud's syndrome; Raynaud phenomenon; Raynauds disease
Parent terms: is a peripheral vascular disease
Child terms with annotated genes: CREST syndrome (1)
Evidence codes: IEA electronic annotation

Associated genes (7):
- ctss2.2 (cathepsin S, ortholog 2, tandem duplicate 2): marker via orthology, IEA based on CTSS (Hsa)
- hnrpkl (heterogeneous nuclear ribonucleoprotein K, like): implicated via orthology, IEA based on HNRNPK (Hsa)
- cat (catalase): marker via orthology, IEA based on CAT (Hsa)
- ctss1 (cathepsin S, ortholog 1): marker via orthology, IEA based on CTSS (Hsa)
- ctss2.1 (cathepsin S, ortholog2, tandem duplicate 1): marker via orthology, IEA based on CTSS (Hsa)
- ctssl (cathepsin S, like): marker via orthology, IEA based on CTSS (Hsa)
- hnrnpk (heterogeneous nuclear ribonucleoprotein K): implicated via orthology, IEA based on HNRNPK (Hsa)

Further genes annotated to more specific terms (1):
fbn1
